Organism: Homo sapiens
Source: Enrichr library Rare Diseases GeneRIF ARCHS4 Predictions
Set type: genes associated with a disease
Resource: https://www.ncbi.nlm.nih.gov/gene/about-generif

Genes (200):
PRPF8, SCAF1, KDM5C, SREBF2, USF2, HDGF, PPP3R1, LAMP1, DNM2, SUPT5H, GRINA, TAOK2, KHSRP, TRRAP, WDR1, CMTR1, SF1, UBQLN1, CARM1, MOGS, ANKRD52, NCOR2, GBF1, SEC61A1, PRKACA,
LRRC59, RAB35, TMEM259, IGF2R, GLYR1, NFE2L1, TBC1D9B, PCNX3, TRIM28, DLST, NPLOC4, SRCAP, SBF1, KIF1C, INPPL1, TMEM63B, CHMP4B, AKT1, ARHGAP35, PTPN23, NDST1, ANAPC2, RAD23B, EEF2, SBNO2,
SIN3B, SPTAN1, GNB2, PLEKHM2, FAM168B, DHX38, BLTP2, SH3BP5L, APH1A, LONP1, NUMA1, CNOT3, NOP9, SLC4A2, RAPGEF1, ARHGEF11, TLN1, PRR12, EIF4G1, RAB5C, ZSWIM8, PNPLA6, FLII, SUPT6H, MAPKAPK2,
ZC3H7B, ZNF865, TMEM127, INF2, GNB1, PLXNB2, MCM3AP, YKT6, UBR4, CSNK1G2, PTPA, SZRD1, HTT, OGFR, PTBP1, SYMPK, BCL9L, MYO1C, CHPF2, USP19, HUWE1, SENP3, CLCN7, NUCB1, CCAR2,
ADD1, MGAT4B, HIRA, KHNYN, ERF, ACIN1, CLUH, DCAF15, SNRNP70, BAG6, BTBD2, ARHGEF2, ZNF592, PPP6R1, RPS6KA4, ZDHHC5, ACTN4, FBXL19, HNRNPUL2, POLR2A, PICALM, PIEZO1, PRRC2A, WNK1, SKI,
RUSF1, SDF4, REXO1, FAM120A, TRAPPC10, AP2B1, GPR107, ARF3, UBTF, SRRM2, GCN1, HNRNPUL1, CLPTM1, CENPB, FLNA, ABL1, AGPAT3, U2AF2, CDC42BPB, MYO9B, GATAD2A, TRAF7, SLC39A7, PACSIN2, DNAJC5,
ATXN2L, AP3D1, ISY1-RAB43, PBX2, MPRIP, INTS1, PPP1R12C, GAK, ATXN7L3, GTF3C1, DVL3, TATDN2, POM121, NACC2, UPF1, PRRC2B, MYH9, NACC1, WDR81, ATN1, FBRS, SART1, KLF16, EIF3B, STRN4,
PRPF19, ILRUN, MINK1, NELFB, PHRF1, LASP1, PIP5K1C, CAPNS1, SMG5, CPSF7, GANAB, TFE3, CIC, SEC16A, SEPTIN9, PPP1R9B, WDTC1, TRIP12, UBE2Z, HDLBP, NEURL4, NOMO1, PRKCSH, XAB2, HNRNPL

Gene list: Bourneville syndrome
